AP1M2 (Homo sapiens): relations recorded in curated interaction databases

AP1M2 interacts with A2M (BioGRID) [PMID 21163940]; AFTPH (IntAct/BioGRID) [PMID 28514442, 33961781]; AGR2 (BioGRID) [PMID 30575818]; AHCY (IntAct) [PMID 28877994]; AIMP2 (BioGRID) [PMID 35831314]; ANKRD46 (BioGRID) [PMID 33961781]; AP1B1 (IntAct/BioGRID/HPRD) [PMID 10535737, 26186194, 26344197, 28514442, 33961781, 35831314]; AP1G1 (IntAct/BioGRID/HPRD) [PMID 10535737, 26186194, 26344197, 28514442, 33961781, 35831314]; AP1G2 (IntAct/BioGRID) [PMID 26186194, 28514442, 33961781, 35831314]; AP1M1 (BioGRID/HPRD) [PMID 11157985, 33961781, 35831314]; AP1S1 (IntAct/BioGRID/HPRD) [PMID 10535737, 26186194, 28514442, 33961781, 35831314]; AP1S2 (IntAct/BioGRID) [PMID 26186194, 28514442, 33961781]; AP1S3 (IntAct/BioGRID) [PMID 26186194, 28514442, 33961781]; AP2B1 (IntAct/BioGRID/HPRD) [PMID 12086608, 16189514, 25416956, 26186194, 26344197, 28514442 and 1 more]; APP (IntAct/BioGRID) [PMID 21163940]; AR (BioGRID) [PMID 32814769]; ATRN (BioGRID) [PMID 33961781]; BLMH (BioGRID) [PMID 21163940]; CTTN (IntAct) [PMID 28877994]; DCPS (BioGRID) [PMID 35831314]; ECSIT (IntAct/BioGRID) [PMID 21163940]; EGFR (BioGRID) [PMID 23956138, 25754235]; EHD2 (BioGRID) [PMID 15182197]; EPN1 (BioGRID) [PMID 16574660]; ERBB2 (IntAct) [PMID 34591642].
AP1M2 interacts with ERBB3 (IntAct/BioGRID) [PMID 24189400]; ESR2 (BioGRID) [PMID 29509190]; GAK (HPRD) [PMID 10887964]; HEATR5B (IntAct/BioGRID) [PMID 26186194, 28514442, 33961781]; HECTD1 (BioGRID) [PMID 26186194]; HLA-C (BioGRID) [PMID 33961781]; KIF13A (BioGRID) [PMID 33961781]; LDLR (BioGRID/HPRD) [PMID 11157985]; LOXL4 (BioGRID) [PMID 21163940]; LRRC25 (BioGRID) [PMID 33961781]; MAST1 (IntAct/BioGRID) [PMID 21163940]; MEA1 (BioGRID) [PMID 33961781]; MGRN1 (BioGRID) [PMID 33961781]; MON1A (BioGRID) [PMID 26344197]; MSH2 (BioGRID) [PMID 35831314]; NAPA (IntAct) [PMID 28877994]; NAPG (IntAct) [PMID 28877994]; NDRG1 (IntAct/BioGRID/HPRD) [PMID 17220478]; NECAP1 (BioGRID) [PMID 26186194]; OPALIN (BioGRID) [PMID 33961781]; PHGDH (IntAct) [PMID 28877994]; PLEKHA7 (IntAct) [PMID 28877994]; PRKACG (BioGRID) [PMID 33961781]; PSEN1 (BioGRID) [PMID 21163940]; PTGES3 (BioGRID) [PMID 33961781].
AP1M2 interacts with PTPN14 (IntAct) [PMID 22898364]; PVR (BioGRID/HPRD) [PMID 11573956]; RAB3A (BioGRID) [PMID 21163940]; RAB3D (BioGRID) [PMID 21163940]; RALBP1 (BioGRID) [PMID 10910768]; RIPK1 (BioGRID) [PMID 26186194, 33961781]; RPN1 (IntAct) [PMID 28877994]; RPRD1B (IntAct) [PMID 28877994]; RPSA (IntAct) [PMID 28877994]; RRBP1 (IntAct) [PMID 28877994]; RSPRY1 (IntAct) [PMID 28877994]; RUFY1 (BioGRID) [PMID 36282215]; SAFB (IntAct) [PMID 28877994]; SCNN1A (BioGRID) [PMID 16574660]; SCNN1B (BioGRID) [PMID 16574660]; SCNN1G (BioGRID) [PMID 17381423]; SDC4 (IntAct) [PMID 28877994]; SEC13 (IntAct) [PMID 28877994]; SEC23A (IntAct) [PMID 28877994]; SEC23B (IntAct) [PMID 28877994]; SEC24C (IntAct) [PMID 28877994]; SEH1L (IntAct) [PMID 28877994]; SEMA7A (IntAct) [PMID 28877994]; SEPHS1 (IntAct) [PMID 28877994]; SEPTIN2 (IntAct) [PMID 28877994].
AP1M2 interacts with SEPTIN7 (IntAct) [PMID 28877994]; SERPINH1 (IntAct) [PMID 28877994]; SET (IntAct) [PMID 28877994]; SETD1A (IntAct) [PMID 28877994]; SF1 (IntAct) [PMID 28877994]; SFPQ (IntAct) [PMID 28877994]; SGF29 (IntAct) [PMID 28877994]; SGTA (IntAct) [PMID 28877994]; SH3GL1 (IntAct) [PMID 28877994]; SH3KBP1 (IntAct) [PMID 28877994]; SHKBP1 (IntAct) [PMID 28877994]; SIPA1L3 (IntAct) [PMID 28877994]; SLBP (IntAct) [PMID 28877994]; SMN1 (IntAct) [PMID 28877994]; SMN2 (IntAct) [PMID 28877994]; SMTN (IntAct) [PMID 28877994]; SNRNP70 (IntAct) [PMID 28877994]; SNW1 (IntAct) [PMID 28877994]; SNX9 (IntAct) [PMID 28877994]; SORBS1 (IntAct) [PMID 28877994]; SORBS2 (IntAct) [PMID 28877994]; SPACA1 (BioGRID) [PMID 33961781]; SPINT1 (IntAct) [PMID 28877994]; SPTAN1 (IntAct) [PMID 28877994]; SPTBN1 (IntAct) [PMID 28877994].
AP1M2 interacts with SQSTM1 (IntAct) [PMID 28877994]; SRC (IntAct) [PMID 28877994]; SRRM2 (IntAct) [PMID 28877994]; SRRT (IntAct) [PMID 28877994]; SSR1 (IntAct) [PMID 28877994]; STAU1 (HPRD) [PMID 15303970]; STOML2 (IntAct) [PMID 28877994]; STON2 (IntAct) [PMID 28877994]; SYNRG (BioGRID) [PMID 33961781]; TFAP2A (BioGRID) [PMID 18843039]; TGOLN2 (HPRD) [PMID 7569928]; TMF1 (IntAct/BioGRID) [PMID 26186194, 28514442, 33961781]; TRMT61A (BioGRID) [PMID 35831314]; TUBA1A (BioGRID) [PMID 33961781].
AP1M2 is in a complex with AP1AR (CORUM) [PMID 15775984]; AP1B1 (IntAct/CORUM) [PMID 9733768, 10611976, 14681455, 15775984, 23247405, 25387275 and 1 more]; AP1G1 (IntAct/CORUM) [PMID 9733768, 10611976, 14681455, 15775984, 23247405, 25387275 and 1 more]; AP1G2 (CORUM) [PMID 9733768, 15775984]; AP1M1 (CORUM) [PMID 9733768, 15775984]; AP1S1 (IntAct/CORUM) [PMID 9733768, 10611976, 14681455, 15775984, 23247405, 25387275 and 1 more]; AP1S2 (CORUM) [PMID 9733768, 15775984]; AP1S3 (CORUM) [PMID 9733768, 15775984].